Hypoacetylaspartia
Mus musculus, PathWhiz, Enrichment Map gene sets

Identifier: PW000094
Note: members projected from human orthologs

Genes (14):
Abat, Adsl, Adss1, Asl, Asns, Aspa, Asrgl1, Ass1, Cad, Dars1, Ddo, Gad1, Il4i1, Nars1
